Set: daf-21
Species: Caenorhabditis elegans
Database: WormEnrichr library PPI Hubs BioGRID 2018
Set type: interaction partners of the named gene

Genes (19):
- tdpt-1 (5'-tyrosyl-DNA phosphodiesterase)
- sma-4 (Dwarfin sma-4;MH2 domain-containing protein)
- nhr-67 (Nuclear hormone receptor family member nhr-67)
- mig-6 (Papilin)
- cdc-37 (Hsp90 chaperone protein kinase-targeting subunit;putative Hsp90 co-chaperone cdc37)
- anmt-2 (Nicotinamide N-methyltransferase)
- daf-4 (Cell surface receptor daf-4;Serine/threonine-protein kinase receptor;receptor protein serine/threonine kinase)
- hsp-90 (Heat shock protein 90)
- cku-80 (ATP-dependent DNA helicase II subunit 2;Ku C-terminal domain-containing protein;Ku_PK_bind domain-containing protein)
- let-756 (Protein let-756)
- ebax-1 (SWIM-type domain-containing protein)
- spk-1 (Serine/threonine-protein kinase spk-1)
- hpr-17 (uncharacterized protein)
- rps-15A (Ribosomal Protein, Small subunit)
- ZC434.8 (putative arginine kinase ZC434.8)
- alp-1 (LIM zinc-binding domain-containing protein;PDZ and LIM domain protein Zasp)
- daf-1 (Cell surface receptor daf-1)
- nhr-51 (Nuclear hormone receptor family member nhr-51)
- uaf-1 (Splicing factor U2AF 65 kDa subunit)
